autosomal recessive nonsyndromic deafness 84A
Danio rerio, Alliance of Genome Resources disease annotations

An autosomal recessive nonsyndromic deafness that is characterized by prelingual onset with moderate to profound, progressive hearing loss and has material basis in mutation in the PTPRQ gene on chromosome 12q21.

Identifier: DOID:0110529
Synonyms: autosomal recessive deafness 84; autosomal recessive deafness 84A; AUTOSOMAL RECESSIVE NONSYNDROMIC HEARING LOSS 84A; DEAFNESS, AUTOSOMAL RECESSIVE 84A, WITH VESTIBULAR DYSFUNCTION; DFNB84; DFNB84A
Parent terms: is a autosomal recessive nonsyndromic deafness
Evidence codes: IEA electronic annotation

Associated genes (1):
- ptprq (protein tyrosine phosphatase receptor type Q): implicated via orthology, IEA based on PTPRQ (Hsa)
